Gene list: PMC10139981-mmc5.xlsx-KEGG TIP60 down-Table S4 KEGG Pathways Associated With Down-Regulated Genes By TIP60 siRNAs Related To Figure 3D
Species: Homo sapiens
Database: Enrichr library Rummagene signatures
Study: PMC10139981
Set type: gene sets mined from supplementary tables of open-access papers
Resource: https://rummagene.com/

Labelled down (642):
COMT, ENO2, DENR, MKKS, MIIP, STUB1, FADS1, SSX2IP, TIMP2, FAR1, GLUD2, ZNF768, MTMR2, SERP1, IFT88, MLPH, EOLA1, GRB10, UQCRC2, DPYSL2, WDR35, LNPEP, GOT1, ARPP19, STX1A,
PPP2R5C, YWHAZ, PHF23, ATF6, CLGN, UBE2J1, PECR, ATP5F1D, RBBP9, MTFR1, DDIT3, IRF3, CBARP, CENPK, ATP5IF1, DENND10, SNX9, LONP1, YEATS4, RAB6C, SEC11A, UBE2C, SH3GLB1, ANKRD13D, CNIH1,
RSBN1L, COPA, SLC25A30, DCP2, BEX2, INHBE, RMP64, JAZF1, HYOU1, CALU, APIP, G2E3, TMEM38B, MED8, INTS6, CARS1, RNF5, ATG3, VGF, PPP3R1, SH3GLB2, ADGRG1, ARRB2, SLC39A7, CSNK1G3,
ADM2, MANF, DAD1, SRP9, FBXL5, RYK, NAE1, GPX8, MTX2, NDRG3, PLEKHA2, CISD2, P4HA2, ZMYM2, DUSP12, PPM1A, ASB1, SPAST, TRPV6, SSR2, MTHFD2, SSR1, CIBAR1, CACYBP, PRPSAP2,
ARFGAP3, BEX4, CSGALNACT2, TMED5, FAM114A1, NFU1, CDK1, CEP57, NT5C3A, CUEDC2, SPCS3, CMC2, MTDH, BPNT1, DNASE2, RNF14, SNX10, KIFC3, MPHOSPH8, STK17B, YIF1B, PRELID2, VEGFA, DEF6, GLRX,
MYNN, SH3TC1, IBTK, ZNF821, ULBP1, PIMREG, PDIA6, COPB1, GEMIN2, LGALSL, ATP6AP1, SLC18B1, MDK, PMAIP1, IVNS1ABP, JTB, TWF2, SEL1L, SCOC, ETFA, KBTBD2, EXOSC8, ASF1A, PGRMC2, PAQR5,
FXR2, PRDX5, SUCLG1, NACA, FKBP2, SEC24D, SLC39A14, DNTTIP1, MAP1LC3B2, RSL24D1, MARCHF7, SELENOT, CREB3L2, EIF4EBP1, GSTO1, MZT1, ASIC1, UBL4A, RHOT1, HERPUD1, LARP6, EIF2AK3, LYPD6B, CYSTM1, PJA2,
UBE2M, EIF2S3, TSTD1, SNX24, FRG1, HNRNPCL4, ECI2, NDUFB11, SPRYD7, CCNB2, NARS1, EDEM1, LONRF1, AK2, TARS1, PDS5A, SIGIRR, SUN1, ARCN1, HSPA5, ULBP3, UAP1, HAPSTR1, STEAP1B, TIMM17B,
SLC39A1, RANGRF, DBP, ESYT1, GABARAP, LRRFIP1, B2M, ANP32CP, CHIC2, CBX4, CFL2, TMEM41B, SUMO1, MORF4L2, IDH1, POLR1D, PRDX2, UBA2, PHF1, DGKD, DBN1, SPIN4, WARS1, XBP1, AASDHPPT,
CFAP20, CNPY2, UBXN4, ARL3, ABI2, CCNH, PIH1D1, GRAMD1A, YIPF2, CNIH4, SULT1A1, RAB6D, RBCK1, RNF11, TOM1L1, CDKN3, RABGGTB, PRELID3B, ATL3, SLC43A1, MEX3A, GMPS, NT5E, REEP5, SUGT1,
ZNF639, POGLUT3, P4HB, CSNK2A3, HNRNPCL1, STX5, NIPA1, SNX3, JUNB, ST13, SLC1A4, CCNA2, PPP2R5E, IFRD1, RPN2, ZWILCH, SULT1A2, STEAP1, TROAP, PPP1R15A, ASNS, UPP1, FKBP8, PREPL, UBE2L6,
LAT2, SULT1A3, HRAS, AMD1, CTH, IPPK, ADPGK, DESI2, NTAQ1, GOLM2, BLVRB, POR, SMOX, ST13P5, P3H3, SPCS2, EZH1, ATP2C2, ERO1B, MORC4, KXD1, UBXN1, GTF2A1, PKN1, PFN2,
PPIB, BTF3L4, SETD7, TTC33, RAB5A, PYROXD1, ARL6IP5, TIMM9, DRAM2, PLK1, CSNK2A1, PIK3CB, EIF2S2, PFKP, BUB3, SUMF1, PCGF1, BEX1, FBXO45, CEP20, ARG2, CAMLG, GNG10, THOC5, DCLK1,
LARP1B, SNAPC1, LYSMD3, SMIM13, RAB6A, GNPNAT1, IFT52, SNX6, CLIC1, RBM3, TRIQK, STK4, COPS5, RNF181, LMAN1, CTHRC1, PHTF2, SLC3A2, TRIM69, EIF1, XTBD1, SPINT2, STC2, RAC2, GFPT1,
FAM131A, RB1CC1, PFDN2, LZTFL1, FAAP20, ZNF664, HSP90B2P, DDX39A, TPM1, TSEN15, CCPG1, HAX1, NUCB2, SURF4, UFM1, CD55, HSP90B1, HSD17B11, CEP120, PYCR1, MRPS30, CEBPG, FBXL3, ERP29, NDUFA5,
RNF139, TBL2, CRIP1, NQO2, CYP2R1, TLE5, ANP32A, DCK, GRB2, SLC35G2, NABP2, PTTG2, GPR180, GOLGA2, STK38L, PSAT1, PLP2, PTTG1, MTMR6, SLC39A10, SINHCAF, SPX, CALCOCO2, NDRG1, CDC37L1,
NRAS, RIOK3, ATF4, HNRNPLL, UBE2D2, UGGT2, GARS1, CEBPZOS, TCEA1, AIG1, NUF2, TTC13, STARD3NL, CDC16, TMED4, TMSB4X, ZFAND1, PCIF1, PTTG3P, BLVRA, SHMT2, NUS1, TRAPPC4, MYL6B, MT1X,
WDSUB1, SEPHS2, TMEM9, VPS29, MRS2, MEAF6, RCN2, CACUL1, PPP2CA, NEDD4, CD63, SLC11A2, DENND10P1, MCFD2, LURAP1L, UCHL5, CBX3, SERPINE1, SPATS2L, ZNF275, PGM3, TRIT1, BUD31, SLC7A11, TRAPPC2,
BZW1, AMZ2, VKORC1, TMED10, TRMT112, SLC20A1, MTFP1, H2AZ1, TTC7B, ULBP2, PLRG1, ARPC5L, PSME1, PLEK2, RALGPS2, KLHDC7B, PABPC1L, SARAF, BNIP3L, SLC25A36, IARS1, SARS1, DBF4, IFT27, FAM204A,
MVB12A, PTPRF, ANXA6, ATF1, GABARAPL2, TNKS2, TIFA, ANP32B, SLC9D1, ARRDC3, GNB1L, AKNA, WDR45, PWWP3A, WRNIP1, PPP1CB, TMEM120B, SERPINB6, AZI2, NAMPT, NR1D2, HID1, KCMF1, TOMM20, PLPP5,
SNX14, ME1, SAT2, DR1, MRPS35, PBK, HNRNPC, DSTN, PCMTD1, MCAM, PDIA4, EIF2S3B, GOLT1A, CANX, HIGD1A, ASNSD1, CHMP4C, GADD45A, SPOPL, UBE2S, RFXANK, SSR3, ARTN, UBB, PUM2,
GNPDA2, UBE2T, SOCS2, TMEM237, KAT5, DNAJB2, ANP32E, ACTR3, RHOQ, GABPB1, LCMT1, SEC63, HSPA13, METTL5, PSRC1, TRIB3, DCTN2, VAMP2, RAB33B, CFAP36, DDAH1, SGTB, SULT1A4, TRNAU1AP, PIP5KL1,
SMC4, PSPH, HOMER3, RBBP4, PPP1R35, HSPB1, HINT2, NDC80, FUT1, CD47, SRA1, GRSF1, JKAMP, CAP2, GDI1, YARS1, TAP2, TPD52L2, GLUD1, MAP1LC3B, FAM177A1, MOB4, COPG1, CHD3, MRPS10,
MARS1, CHML, MCOLN3, PACC1, UFSP2, EOLA2, CREB3, PHGDH, USP3, VEGFB, CPEB4, HNRNPCL2, DDAH2, UVRAG, LEPROTL1, TPD52, STX7, ICAM1, RCOR3, ST13P4, RFC4, LEMD2, SYTL1, RDH11, STYX,
F12, SRSF9, CKS1B, SMC3, RPS6KA5, PLAUR, DYNLT2B, VBP1, ADH5, PLA2G12A, SMARCD3, INPPL1, PFN1, TMED2, CYTH2, NCAPG, PCK2, HTRA2, KNSTRN, KDM1A, BTG3, UBE2D3, PIP4P2, TPM2, TRAM1,
EIF3E, PRKCI, ESRP1, SOCS5, RAP1GDS1, CRABP2, STK26, CNOT10, MSL1, IER3IP1, PDK1, ZMPSTE24, XPOT, SLC49A4, PDIA3, SLC22A15, MT2A
